Gene set: Hypoglycemia
Species: Homo sapiens
Database: Enrichr library MAGMA Drugs and Diseases
Set type: genes mapped to variants associated with a trait
Resource: https://github.com/nybell/drugsets/tree/main/DATA/GENESETS

Genes (17):
- CCK (cholecystokinin)
- KCNJ11 (potassium inwardly rectifying channel subfamily J member 11)
- KCNMA1 (potassium calcium-activated channel subfamily M alpha 1)
- ATP1A1 (ATPase Na+/K+ transporting subunit alpha 1)
- CYP2D6 (cytochrome P450 family 2 subfamily D member 6 (gene/pseudogene))
- NOS2 (nitric oxide synthase 2)
- CYP7B1 (cytochrome P450 family 7 subfamily B member 1)
- CA2 (carbonic anhydrase 2)
- SLC12A3 (solute carrier family 12 member 3)
- CALCA (calcitonin related polypeptide alpha)
- LPL (lipoprotein lipase)
- NT5E (5'-nucleotidase ecto)
- EHMT2 (euchromatic histone lysine methyltransferase 2)
- CYP1A2 (cytochrome P450 family 1 subfamily A member 2)
- CA1 (carbonic anhydrase 1)
- SNAP25 (synaptosome associated protein 25)
- KCNJ8 (potassium inwardly rectifying channel subfamily J member 8)
